GO term: CTP biosynthetic process
Species: Dictyostelium discoideum
Database: Gene Ontology annotations
Description: The chemical reactions and pathways resulting in the formation of CTP, cytidine 5'-triphosphate.
Identifier: GO:0006241
Synonyms: CTP anabolism; CTP biosynthesis; CTP formation; CTP synthesis
Parent terms: is a nucleoside triphosphate biosynthetic process; is a pyrimidine ribonucleoside triphosphate biosynthetic process; is a pyrimidine ribonucleotide biosynthetic process; is a CTP metabolic process
Child terms with annotated genes: 'de novo' CTP biosynthetic process (1); CTP salvage (4)
Aspect: biological process
Evidence codes: IBA biological aspect of ancestor; IEA electronic annotation; ISS sequence or structural similarity

Genes annotated directly (4):
- ctps (CTP synthase): acts upstream of or within, ISS | involved in, IEA; IBA
- ndkC-2 (NDP kinase): involved in, IEA
- ndkM (NDP kinase): involved in, IEA
- ndkC-1 (NDP kinase): involved in, IEA

Further genes annotated to more specific terms (4):
udkA, udkB, udkC, udkD
